Organism: Rattus norvegicus
Source: Gene Ontology annotations
Aspect: biological process
Evidence codes: IBA biological aspect of ancestor; IEA electronic annotation; ISO sequence orthology

Genes annotated directly (5):
- Ano1 (anoctamin 1): involved in, IEA; ISO
- Scnn1b (sodium channel epithelial 1 subunit beta): acts upstream of or within, ISO
- Agr2 (anterior gradient 2, protein disulphide isomerase family member): acts upstream of or within, ISO | involved in, IEA; ISO
- Vamp8 (vesicle-associated membrane protein 8): involved in, IBA; ISO
- Fosl2 (FOS like 2, AP-1 transcription factor subunit): acts upstream of or within, ISO

Genes annotated directly: involved in, ISO (4):
- Enpp1 (ectonucleotide pyrophosphatase/phosphodiesterase 1)
- Htr4 (5-hydroxytryptamine receptor 4)
- Traf3ip2 (Traf3 interacting protein 2)
- Muc2

Shown not to apply (2):
- Vamp2 (vesicle-associated membrane protein 2): involved in, ISO
- Vamp3 (vesicle-associated membrane protein 3): involved in, ISO

GO term: mucus secretion
The regulated release of mucus by the mucosa. Mucus is a viscous slimy secretion consisting of mucins and various inorganic salts dissolved in water, with suspended epithelial cells and leukocytes. The mucosa, or mucous membrane, is the membrane covered with epithelium that lines the tubular organs of the body. Mucins are carbohydrate-rich glycoproteins that have a lubricating and protective function.
Identifier: GO:0070254
Synonyms: mucus production
Parent terms: is a body fluid secretion; is a secretion by tissue
